# S-methyltransferase activity

Organism: Escherichia coli K-12
Source: Gene Ontology annotations
Aspect: molecular function
Evidence codes: IEA electronic annotation

Catalysis of the transfer of a methyl group to the sulfur atom of an acceptor molecule.

Genes annotated directly (1):
- metE (cobalamin-independent homocysteine transmethylase): enables, IEA

Further genes annotated to more specific terms (4):
- ada (DNA-binding transcriptional dual regulator/DNA repair protein Ada)
- ogt (methylated-DNA--)
- metH (cobalamin-dependent methionine synthase)
- mmuM (homocysteine S-methyltransferase)

Identifier: GO:0008172
Parent terms: is a methyltransferase activity
Child terms with annotated genes: 5-methyltetrahydropteroyltriglutamate-homocysteine S-methyltransferase activity (1); methylated-DNA-[protein]-cysteine S-methyltransferase activity (2); methionine synthase activity (2); S-adenosylmethionine-homocysteine S-methyltransferase activity (1); S-methylmethionine-homocysteine S-methyltransferase activity (1)
